# MLL1 complex

Organism: Arabidopsis thaliana
Source: Gene Ontology annotations
Aspect: cellular component
Evidence codes: IEA electronic annotation

A protein complex that can methylate lysine-4 of histone H3. MLL1/MLL is the catalytic methyltransferase subunit, and the complex also contains the core components ASH2L, HCFC1/HCF1 WDR5 and RBBP5.

Genes annotated directly (3):
- emb1967 (Forkhead-associated (FHA) domain-containing protein): part of, IEA
- AT1G75530 (Forkhead-associated (FHA) domain-containing protein): part of, IEA
- AT1G60700 (SMAD/FHA domain-containing protein): part of, IEA

Identifier: GO:0071339
Parent terms: is a MLL1/2 complex
